Disease: familial progressive hyperpigmentation with or without hypopigmentation
Species: Rattus norvegicus
Database: Alliance of Genome Resources disease annotations
Description: A skin disease characterized by progressive, diffuse hyperpigmentation of variable intensity sometimes associated with cafe-au-lait macules and larger hypopigmented ash-leaf macules that has material basis in heterozygous mutation in the KITLG gene on chromosome 12q21.32.
Identifier: DOID:0111373
Synonyms: familial progressive hyperpigmentation; FPHH; melanosis universalis hereditaria; MUH
Parent terms: is a autosomal dominant disease; is a Hyperpigmentation
Evidence codes: IEA electronic annotation

Associated genes (1):
- Kitlg (KIT ligand): implicated via orthology, IEA based on KITLG (Hsa)
